bombesin receptor activity
Bos taurus, Gene Ontology annotations

Combining with bombesin to initiate a change in cell activity.

Identifier: GO:0004946
Parent terms: is a neuropeptide receptor activity
Aspect: molecular function
Evidence codes: IEA electronic annotation

Genes annotated directly (2):
- BRS3 (bombesin receptor subtype 3): enables, IEA
- NMBR (neuromedin B receptor): enables, IEA
